Compounds and their targets, Probes & Drugs
Organism: Homo sapiens

WAY-231395: CYP73A16 (biochemical pActivity 6.17)
PD194999: CYSEP (inhibitor; covalent)
Urdamycin A: CYSK1 (biochemical pActivity 6.2)
Gemilukast: CYSLT2R (cellular pActivity 8.09); CYSLTR2 (cellular pActivity 7.6); CYSLTR1 (cellular pActivity 8.77)
NEDOCROMIL: CYSLTR1 (antagonist); CYSLTR2 (antagonist); FPR1 (antagonist)
BayCysLT2: CYSLTR1 (antagonist; biochemical pActivity 6.4); CYSLTR2 (antagonist; biochemical pActivity 7.79; cellular pActivity 7.28)
compound 15b [PMID: 31811124]: CYSLTR1 (antagonist; biochemical pActivity 6.92); CYSLTR2 (antagonist; biochemical pActivity 9.21)
POBILUKAST: CYSLTR1 (antagonist; biochemical pActivity 7.52); CYSLTR2 (antagonist; biochemical pActivity 6.2)
compound 13e [PMID: 31811124]: CYSLTR1 (antagonist; biochemical pActivity 9.0); CYSLTR2 (antagonist; biochemical pActivity 5.74)
CR-3465 FREE ACID: CYSLTR1 (antagonist; drug target)
L-648051: CYSLTR1 (biochemical pActivity 5.21); CYSLTR2 (biochemical pActivity 5.21)
CGP-35949: CYSLTR1 (biochemical pActivity 6.0); CYSLTR2 (biochemical pActivity 6.0)
SKF 102922: CYSLTR1 (biochemical pActivity 6.61); CYSLTR2 (biochemical pActivity 6.61)
SK&F-S-106203: CYSLTR1 (biochemical pActivity 7.22)
SKF S 106203: CYSLTR1 (biochemical pActivity 7.22); CYSLTR2 (biochemical pActivity 7.22)
RG-7152: CYSLTR1 (biochemical pActivity 7.4); CYSLTR2 (biochemical pActivity 7.24)
CP 96021: CYSLTR1 (biochemical pActivity 7.47); PTAFR (biochemical pActivity 7.43)
(+)-CP-85958: CYSLTR1 (biochemical pActivity 7.85); CYSLTR2 (biochemical pActivity 7.85); ALOX5 (cellular pActivity 5.09)
LY-163443: CYSLTR1 (biochemical pActivity 8.0); CYSLTR2 (biochemical pActivity 8.0)
RG-12525: CYSLTR1 (biochemical pActivity 8.52); CYSLTR2 (biochemical pActivity 8.52)
LM-1376: CYSLTR1 (biochemical pActivity 8.98)
CP-195494: CYSLTR1 (biochemical pActivity 9.15); CYSLTR2 (biochemical pActivity 8.93)
CP-199330: CYSLTR1 (biochemical pActivity 9.22)
ZD-3523: CYSLTR1 (biochemical pActivity 9.24)
L 740515: CYSLTR1 (biochemical pActivity 9.26); CYSLTR2 (biochemical pActivity 9.26)
ICI-198615: CYSLTR1 (biochemical pActivity 9.35); CYSLTR2 (biochemical pActivity 9.35)
Ono-RS-347: CYSLTR1 (biochemical pActivity 9.43); CYSLTR2 (biochemical pActivity 9.43)
CGP-57698: CYSLTR1 (biochemical pActivity 9.7); CYSLTR2 (biochemical pActivity 9.7)
CAY10788: CYSLTR1 (cellular pActivity 5.41)
CAY10790: CYSLTR1 (cellular pActivity 5.55); GPBAR1 (cellular pActivity 5.52)
ONO-2050297: CYSLTR1 (cellular pActivity 7.77); CYSLTR2 (cellular pActivity 9.06)
LY-2300559: CYSLTR1 (modulator); GRM2 (modulator)
SULUKAST: CYSLTR1 (modulator, antagonist); CYSLTR2 (modulator)
Masilukast: CYSLTR1 (modulator; biochemical pActivity 9.38)
N-methyl LTC4: CYSLTR1 (partial agonist; biochemical pActivity 5.7); CYSLTR2 (agonist; biochemical pActivity 7.48)
LEUKOTRIENE D4: CYSLTR2 (agonist; biochemical pActivity 8.36); CYSLTR1 (agonist; biochemical pActivity 9.05; cellular pActivity 9.34); ABCC2 (cellular pActivity 5.26)
[3H]LTC4: CYSLTR2 (agonist; biochemical pActivity 9.53)
IRALUKAST: CYSLTR2 (antagonist; biochemical pActivity 6.8); CYSLTR1 (modulator, antagonist; biochemical pActivity 7.8)
ONO-2570366: CYSLTR2 (antagonist; biochemical pActivity 7.85)
HAMI3379: CYSLTR2 (antagonist; biochemical pActivity 8.36; cellular pActivity 7.92)
